trunk segmentation (GO:0035290)
Drosophila melanogaster, FlyEnrichr library GO Biological Process 2018

Set type: genes annotated to a Gene Ontology biological process

Genes (10):
hh, Mad, Kr, tsh, en, hry, kni, eve, hb, ftz
